negative regulation of cell proliferation (GO:0008285)
Danio rerio, FishEnrichr library GO Biological Process 2018

Set type: genes annotated to a Gene Ontology biological process

Genes (38):
- adcyap1a (adenylate cyclase activating polypeptide 1a)
- adcyap1b (adenylate cyclase activating polypeptide 1b)
- atraid (all-trans retinoic acid induced differentiation factor)
- btg1 (BTG anti-proliferation factor 1)
- btg2 (BTG anti-proliferation factor 2)
- btg3 (BTG anti-proliferation factor 3)
- btg4 (BTG anti-proliferation factor 4)
- cdh2 (cadherin 2, type 1, N-cadherin (neuronal))
- cdkn1ba (cyclin dependent kinase inhibitor 1Ba)
- cdkn1bb (cyclin dependent kinase inhibitor 1Bb)
- chd8 (chromodomain helicase DNA binding protein 8)
- cnot7 (CCR4-NOT transcription complex, subunit 7)
- cxcl12a (C-X-C motif chemokine ligand 12a)
- dner (delta/notch like EGF repeat containing)
- e2f7 (E2F transcription factor 7)
- ecrg4a (ECRG4 augurin precursor a)
- ecrg4b (ECRG4 augurin precursor b)
- etv5a (ETS variant transcription factor 5a)
- hdac1 (histone deacetylase 1)
- igfbp1a (insulin like growth factor binding protein 1a)
- igfbp2a (insulin like growth factor binding protein 2a)
- igfbp2b (insulin like growth factor binding protein 2b)
- klf4 (KLF transcription factor 4)
- llgl2 (LLGL scribble cell polarity complex component 2)
- men1 (multiple endocrine neoplasia I)
- sh3bp4a (SH3-domain binding protein 4a)
- shha (sonic hedgehog signaling molecule a)
- si:dkey-42i9
- si:dkey-79d12
- sirt2 (sirtuin 2 (silent mating type information regulation 2, homolog) 2 (S. cerevisiae))
- smarcb1a (SWI/SNF related BAF chromatin remodeling complex subunit B1a)
- smyd2a (SET and MYND domain containing 2a)
- smyd2b (SET and MYND domain containing 2b)
- tfap2b (transcription factor AP-2 beta)
- vip (vasoactive intestinal peptide)
- vipb (vasoactive intestinal peptide b)
- wt1a (WT1 transcription factor a)
- wt1b (WT1 transcription factor b)
